Disease: autosomal recessive nonsyndromic deafness 37
Species: Homo sapiens
Database: Rat Genome Database disease ontology annotations
Description: An autosomal recessive nonsyndromic deafness that is characterized by prelingual onset and has material basis in mutation in the MYO6 gene on chromosome 6q14.
Identifier: DOID:0110495
Synonyms: autosomal recessive deafness 37; AUTOSOMAL RECESSIVE NONSYNDROMIC HEARING LOSS 37; DFNB37
Parent terms: is a autosomal recessive nonsyndromic deafness
Evidence codes: EXP inferred from experiment; IAGP association of genotype and phenotype; ISS sequence or structural similarity

Genes annotated directly (1):
- MYO6 (myosin VI): EXP from CTD; IAGP from ClinVar; IAGP from OMIM; 13 more
